Organism: Homo sapiens
Source: DisGeNET, all sources
Class: Disease or Syndrome

Score 0.3 or more (7):
- TOR1A (torsin family 1 member A)
- GLRA1 (glycine receptor alpha 1)
- GNAL (G protein subunit alpha L)
- ALDH5A1 (aldehyde dehydrogenase 5 family member A1)
- PRKRA (protein activator of interferon induced protein kinase EIF2AK2)
- KMT2B (lysine methyltransferase 2B)
- THAP1 (THAP domain containing 1)

Disease: Adult-Onset Idiopathic Focal Dystonias
UMLS: C0752198
